Phenotype: muscle cell of abdominal 7 ventral acute muscle 2
Species: Drosophila melanogaster
Database: FlyBase phenotype annotations (phenotypic class, or the anatomical structure affected)
Description: Any muscle cell (FBbt:00005074) that is part of some abdominal 7 ventral acute muscle 2 (FBbt:00058719).
Identifier: FBbt:00000915
Synonyms: A7 VA2 cell
Parent terms: is a abdominal 7 ventral acute muscle cell; is a muscle cell of ventral acute muscle 2; part of abdominal 7 ventral acute muscle 2

Genes whose perturbation gives this phenotype (4):
- Dr (Drop): Dr<Δ68> PMID:9486795
- Egfr (Epidermal growth factor receptor): Egfr<f1> PMID:9570772
- numb (numb): numb<1> PMID:9428422
- vn (vein): vn<L6> (precursor) PMID:10349622
